negative regulation of multicellular organismal process
Mus musculus, Gene Ontology annotations

Any process that stops, prevents, or reduces the frequency, rate or extent of an organismal process, the processes pertinent to the function of an organism above the cellular level; includes the integrated processes of tissues and organs.

Identifier: GO:0051241
Synonyms: down regulation of multicellular organismal process; down-regulation of multicellular organismal process; downregulation of multicellular organismal process
Parent terms: is a negative regulation of biological process; is a regulation of multicellular organismal process
Regulates: negatively regulates multicellular organismal process
Child terms with annotated genes: negative regulation of cytokine production (338); negative regulation of tolerance induction (2); negative regulation of glomerular filtration (6); negative regulation of Wnt signaling pathway involved in heart development (1); negative regulation of epithelial cell migration (18); negative regulation of epithelial to mesenchymal transition (43); negative regulation of very-low-density lipoprotein particle remodeling (6); negative regulation of lipoprotein particle clearance (13); negative regulation of muscle hypertrophy (43); negative regulation of muscle adaptation (13); negative regulation of ossification (54); negative regulation of nervous system process (27); negative regulation of heat generation (1); negative regulation of gonadotropin secretion (10); negative regulation of neurotrophin production (1); negative regulation of mammary gland epithelial cell proliferation (7); negative regulation of tissue remodeling (34); negative regulation of plasma lipoprotein oxidation (2); negative regulation of renal sodium excretion (1); negative regulation of multicellular organism growth (16); negative regulation of hair cycle (1); negative regulation of keratinocyte differentiation (11); negative regulation of vasoconstriction (20); negative regulation of muscle contraction (36); negative regulation of embryonic development (2); negative regulation of photoreceptor cell differentiation (7); negative regulation of organ growth (46); negative regulation of behavior (39); negative regulation of muscle organ development (20); negative regulation of coagulation (47); negative regulation of cell activation (232); negative regulation of corticotropin secretion (1); negative regulation of hair follicle development (7); negative regulation of nervous system development (170); negative regulation of respiratory burst involved in inflammatory response (6); negative regulation of ovulation (1); negative regulation of penile erection (1); negative regulation of digestive system process (20); negative regulation of epithelial cell proliferation involved in prostate gland development (7); negative regulation of cartilage development (32); negative regulation of branching involved in lung morphogenesis (1); negative regulation of adiponectin secretion (4); negative regulation of mucus secretion (6); negative regulation of hepatocyte differentiation (1); negative regulation of mesenchymal cell proliferation involved in ureter development (1); negative regulation of kidney development (4); negative regulation of branching involved in ureteric bud morphogenesis (2); negative regulation of animal organ morphogenesis (3); negative regulation of cold-induced thermogenesis (48); negative regulation of transport across blood-brain barrier (1); negative regulation of amyloid-beta clearance (10); negative regulation of relaxation of muscle (7); negative regulation of trophoblast cell migration (6); negative regulation of lung goblet cell differentiation (2); negative regulation of vasculature development (121); negative regulation of stem cell population maintenance (22); negative regulation of sperm capacitation (1); negative regulation of lens fiber cell differentiation (6); negative regulation of bone development (5); negative regulation of fear response (3)
Aspect: biological process
Further genes annotated only to more specific terms: 1276
Evidence codes: IEA electronic annotation

Genes annotated directly: involved in, IEA (36):
- Arg2 (arginase type II)
- Tnfrsf10b (tumor necrosis factor receptor superfamily, member 10b)
- Ager (advanced glycosylation end product-specific receptor)
- Pik3r1 (phosphoinositide-3-kinase regulatory subunit 1)
- Bmp4 (bone morphogenetic protein 4)
- Ovol2 (ovo like zinc finger 2)
- Sema3g (sema domain, immunoglobulin domain (Ig), short basic domain, secreted, (semaphorin) 3G)
- Zfpm1 (zinc finger protein, multitype 1)
- Inha (inhibin alpha)
- Sema3e (sema domain, immunoglobulin domain (Ig), short basic domain, secreted, (semaphorin) 3E)
- Kng1 (kininogen 1)
- Zc3h12d (zinc finger CCCH type containing 12D)
- Pdcd1 (programmed cell death 1)
- Kat8 (K(lysine) acetyltransferase 8)
- Ngfr (nerve growth factor receptor (TNFR superfamily, member 16))
- Dll1 (delta like canonical Notch ligand 1)
- Pparg (peroxisome proliferator activated receptor gamma)
- Tnfrsf25 (tumor necrosis factor receptor superfamily, member 25)
- Sema3d (sema domain, immunoglobulin domain (Ig), short basic domain, secreted, (semaphorin) 3D)
- Tnfrsf21 (tumor necrosis factor receptor superfamily, member 21)
- N4bp1 (NEDD4 binding protein 1)
- Tnfrsf1a (tumor necrosis factor receptor superfamily, member 1a)
- Ovol3 (ovo like zinc finger 3)
- Sema3a (sema domain, immunoglobulin domain (Ig), short basic domain, secreted, (semaphorin) 3A)
- Ifnb1 (interferon beta 1, fibroblast)
- Zc3h12c (zinc finger CCCH type containing 12C)
- Kng2 (kininogen 2)
- Itch (itchy, E3 ubiquitin protein ligase)
- Cartpt (CART prepropeptide)
- Nynrin (NYN domain and retroviral integrase containing)
- Fas (Fas cell surface death receptor)
- Khnyn (KH and NYN domain containing)
- Zc3h12a (zinc finger CCCH type containing 12A)
- Cidea (cell death-inducing DNA fragmentation factor, alpha subunit-like effector A)
- Sema3b (sema domain, immunoglobulin domain (Ig), short basic domain, secreted, (semaphorin) 3B)
- Zc3h12b (zinc finger CCCH-type containing 12B)
